2,4-dienoyl-CoA reductase (NADPH) activity
Macaca mulatta, Gene Ontology annotations

Catalysis of the reactions: a 4,5-saturated-(2E)-enoyl-CoA + NADP+ = a (2E,4E)-dienoyl-CoA + H+ + NADPH, and a (2E,4Z)-dienoyl-CoA + H+ + NADPH = a 4,5-saturated-(2E)-enoyl-CoA + NADP+.

Identifier: GO:0008670
Parent terms: is a oxidoreductase activity, acting on the CH-CH group of donors, NAD or NADP as acceptor
Aspect: molecular function
Evidence codes: IBA biological aspect of ancestor; IEA electronic annotation

Genes annotated directly (2):
- DECR1 (2,4-dienoyl-CoA reductase 1): enables, IBA; IEA
- DECR2 (2,4-dienoyl-CoA reductase 2): enables, IEA
